# GO0042487 regulation of odontogenesis of dentin containing tooth

Organism: Mus musculus
Source: miEAA, miRWalk GO mature

microRNAs (20):
mmu-miR-20a-5p, mmu-miR-211-5p, mmu-miR-133a-3p, mmu-miR-218-5p, mmu-miR-30c-5p, mmu-miR-135a-5p, mmu-miR-17-5p, mmu-miR-541-5p, mmu-miR-204-5p, mmu-miR-2861, mmu-miR-34c-5p, mmu-miR-217-5p, mmu-miR-205-5p, mmu-mir-137, mmu-miR-23a-3p, mmu-miR-106b-5p, mmu-miR-338-3p, mmu-miR-181a-5p, mmu-miR-136-5p, mmu-miR-9-5p
